Leukocyte, Aorta
Homo sapiens, CellMarker 2.0

Cell Ontology: CL:0000738
Papers: Seno-destructive smooth muscle cells in the ascending aorta of patients with bicuspid aortic valve disease. EBioMedicine 2019 (PMID 31078518)
Tissue: Aorta
Condition: normal

Marker genes (1):
- PTPRC (protein tyrosine phosphatase receptor type C): experiment (PMID 31078518)
